Relations of Homo sapiens RBMXL3 in curated interaction databases, through Pathway Commons

RBMXL3 interacts with CIT (BioGRID) [PMID 31586073]; CUL4B (BioGRID) [PMID 28225217]; ECT2 (BioGRID) [PMID 31586073]; HDLBP (BioGRID) [PMID 36244648]; KIF23 (BioGRID) [PMID 31586073]; LARP7 (BioGRID) [PMID 29845934]; MCM5 (BioGRID) [PMID 25963833]; MMS19 (BioGRID) [PMID 22678362]; PRC1 (BioGRID) [PMID 31586073]; RAF1 (BioGRID) [PMID 36244648].